# CEREBRAL CORTEX

Organism: Homo sapiens
Source: Enrichr library TISSUES Curated 2025
Set type: genes or proteins expressed in a tissue or cell type
Resource: https://tissues.jensenlab.org/Search

Genes (1511):
ZBTB42, LRRC4B, LHFPL6, TMEM214, ZNF442, KALRN, ZNF569, NWD1, DAOA, RAB40B, HOMER1, OTUD5, CCDC167, MRPS25, LIMK1, CFLAR, NELL2, PYCR3, SLC4A2, CAPN5, NIPA1, CFAP300, ARL13B, TLR4, GFRA3,
SLC1A1, MRO, TRH, CHRFAM7A, PPIH, SLC25A48, YIPF1, MYRIP, ZNF48, LANCL3, JMJD7, ZNF260, GFRA1, CORO2B, GOT2, VWA3B, TAF6, DNER, CLIC6, NGLY1, ABCF3, AP1S1, DTNA, SBDS, VPS45,
CHN1, RNF111, EMC1, BCL7B, GSDME, SYBU, ZSCAN1, PARG, ZNF540, COX4I1, SEMA5B, RNF207, RBM25, ARHGEF9, CACNA1C, ITGA6, HAUS8, GNA12, SDHA, S1PR1, CHRNB3, PNMA5, PTGR1, KIF19, PAQR6,
ANKS1B, ATP2B1, L3MBTL2, ZNF133, KCNJ1, SYNDIG1, NT5DC1, CKMT1A, PPP1R9B, EXD1, KLHL21, CACNG3, VMA22, ZNF620, FRS2, GPR155, GPR12, MYBBP1A, FYRD1, LDLRAD2, ACHE, BTBD8, ANXA6, HOGA1, NLK,
TRAPPC14, MKKS, PSD4, RUNDC1, ZNF506, GAP43, N4BP3, GRM2, EEF1A2, FZR1, KIF6, ZNF439, H2BC18, SLC6A7, UBE2F, PRKAR1B, NRG1, DRD5, P4HTM, CDK5RAP2, PLEKHH1, CAMTA2, CYP7B1, PITPNM3, ACVR2A,
TBCEL, NUP93, SPIDR, PPIL4, KCNMA1, HPCA, PDE8B, COPZ1, ATRNL1, TCAIM, EVI2A, DDI2, XPC, GRIK4, ZCCHC4, SMIM44, FRMD4A, MFAP3L, INTS3, UPK3B, MRFAP1L1, ATXN7L3, AGPAT5, TMEM223, MTREX,
KCNE4, KCNH8, WWTR1, ING3, HTR3A, SAP18, WSB2, KCNH6, PLCD1, MTURN, ITIH5, FOXJ3, CGN, FAM169A, PCNX4, INTS6L, RASSF8, STX1A, SLC6A4, ENTREP2, NT5C3A, ZMYND11, CHRNA4, ALDH7A1, ZNF212,
MTHFR, CTXN2, NPAT, PCCB, HLA-B, ZNF662, NRCAM, WTAP, NT5C2, SULT4A1, KDSR, SEPTIN4, GLTP, SPOCK3, ENO2, ZNF354B, TBC1D1, BCORL1, SETD3, TRMT10B, HSPA13, TCERG1L, TMEM132C, ZNF180, KITLG,
PIRT, BRF1, TMED4, ARNT2, RGPD8, GALNT2, NT5M, TMEM41B, TLK1, ENY2, GMFB, XPO1, DENND1A, MTHFD1, SOD2, ZNF649, SH3TC2, CD99L2, HLF, SRPRA, TEPSIN, THAP10, SLITRK3, SEC22C, ENTREP3,
PLXNA4, VWC2L, WNT10B, GOLT1B, CHRNA6, CHCHD7, ARHGEF7, CACNG5, NMNAT3, LRRC70, NR1D2, DNALI1, NCEH1, COLEC11, SKIDA1, MAPRE2, SVOP, RNF170, MTNR1A, ATP6V1A, DNAH7, ZMYND8, OLFM3, RASGRF2, LGI3,
DST, EYA3, MAP3K5, ABCG4, RAB26, RGS3, PPM1K, EVL, WWC3, BCOR, GPR183, RIPOR1, MED15, PNPLA8, TGFB1I1, STK25, RAP1B, SIAE, KIF21A, ZNF611, TMEM132D, ARHGAP44, ADD1, EML2, RPL28,
NODAL, GABRG2, RRN3, CTNNB1, SLC1A2, PWWP3B, PI4K2A, TRAF5, RXFP1, NDUFS1, SLC35E3, CCNO, PCNP, RBM26, ARHGAP36, LGALS8, SIAH3, KLK8, ADRA1D, RPE65, JMJD1C, SERTAD2, CA10, DRC8, APBB1,
AMIGO1, C1QTNF9B, KCNAB1, MFSD8, GSTK1, SH2D5, ZNF384, PTK2B, CREBZF, SLC43A2, MCAT, ATP5MC3, TMEM130, PRKCG, CYB561, HSPBP1, PDYN, QTRT1, CNPY3, CLTA, PNKD, CCSER2, AGBL4, DOP1A, PPP2R5C,
PLPP6, PPM1E, RAP2C, THEMIS, BMPER, COQ10B, BTBD7, ATP6AP2, AP3B2, GK5, HTR6, SERPINA3, NOG, CTNNA2, SQSTM1, CNN3, RPN1, FRMPD4, USP43, NOL3, SLC18A2, SHANK1, TMEM47, LPCAT1, DDX23,
DRD2, UQCRC1, ABR, ALDH6A1, DEPDC4, SEL1L3, PACS2, TMEM255A, HCFC2, RAB27B, AFDN, DBNDD1, HS3ST5, PRND, SYT5, OLIG2, HPGDS, EGLN1, PCSK2, LHFPL1, OR13A1, CASQ2, ATP10B, PDE4B, SMN2,
CLSTN1, MIB1, GIN1, ORC4, RAB2A, TENM2, FAXDC2, ARID4B, UBE2J2, KIF5A, SLC44A2, AKAP6, CELF6, CMSS1, NCOR2, MICALL2, CLDND1, NAPB, ADCYAP1R1, ATP13A4, SYVN1, KLF10, CADM2, SLF1, BTBD10,
CHID1, TIMM44, UBAP1, TTC8, MAP9, ZCCHC9, GPBP1, SULT1A1, SERPINE2, NUDT12, PUM1, EXOG, ACOT7, CTNNA1, RNF208, RAB18, RBP7, RNASEK, HERC6, IFNGR1, UST, USP4, RLBP1, GMNN, TAF11,
DENND5A, AIDA, SLC9D1, PLLP, COPS3, ARPP21, TMEM128, AAGAB, ARHGEF3, NUP153, VWA8, SMARCE1, LHX6, ACTR8, AIF1L, ADRA1A, COPB1, ATG2A, UGT2A2, ZNF600, MITD1, CLNS1A, HTR4, NDOR1, SAMD9L,
RHOB, IFIT5, ERLN, ATG14, MRAS, SLC16A12, TAMM41, RTP5, SLC6A17, STRIP1, ARHGAP33, SLC30A3, TPGS2, DPYSL5, KIF1B, GAL3ST4, RAPGEF4, CLCN6, THY1, PORCN, ST20-MTHFS, FBXL5, EPHX1, NEGR1, PLPPR3,
TESPA1, PRNP, USP54, GRAMD2A, PCDH20, BRK1, IFT22, MB21D2, MPZ, GALNTL6, ZNF25, ING5, SPRY2, FARS2, ELMOD1, NOVA1, CDK18, TAFA2, ASIC2, MYH11, CX3CR1, TPM1, TMEM273, DGCR6L, PPP4R3B,
ATP6V1B2, CISD3, LHX2, CNNM3, SLC25A23, NDUFS3, SUSD1, GALNT11, LYPD6, SCN3B, DMTN, SPIN3, SOAT2, SH3BP5L, TNRC6B, ZNF23, FAM53B, PHLPP2, PSMD9, CINP, USP12, ERMP1, LOXL1, TUBA8, HMBOX1,
PLEKHB1, PDPR, CDIP1, MAP7D1, CDH4, TARDBP, NTRK2, PTER, IL34, PRAF2, ELOA, MRPL11, TAF13, ANAPC4, NDRG4, NOL9, ATP2B3, SLC22A1, CAMKK1, HAX1, HACE1, KIF16B, SASS6, PEX5L, RERG,
DRC11, AKAP8L, SYN1, RNF121, RICTOR, PPP2R5A, SETX, RUNDC3A, ZDHHC9, CHMP5, RASGEF1A, KLC4, EFNB3, SCRN1, KCNQ2, FIP1L1, PGPEP1, ENTPD6, STYK1, SYNGR3, KIF22, ANKRD34A, PDE6B, ELAC2, CCAR2,
TVP23A, TSPYL2, ENKUR, SNN, ZNF658, UPRT, HYDIN, SLC25A34, OR2S2, GABARAPL2, RNPS1, BMPR2, ARAP3, MBD6, TANGO2, GDAP1L1, RAN, ABCB8, SUMO1, RHPN2, ALDH1L1, CNIH4, OSBPL8, PIAS1, TMX1,
ELAVL3, TACO1, CIART, ANKRD28, B3GALT2, P2RY13, FAM234A, SPTY2D1, SEMA4F, EIF3F, FABP3, ATP8A2, SDHC, PTGES3, LRRC7, SYT16, CAPZA2, STIM2, RRAGA, HIPK2, DDX17, KIF1C, TMEM158, SLC35F1, NPNT,
GNA13, ABTB3, ASTE1, PCDH10, TYW1B, BRSK2, NKPD1, ARHGAP21, SHISA5, MTCH2, HDX, GBGT1, TNFAIP1, PTPDC1, NRIP2, ZNF2, PABPC5, LNX1, PLPPR4, CAMKK2, TLE5, SMIM17, LMBR1, REM1, D2HGDH,
SCG2, GNE, LRRC4C, ZFP90, PHIP, AZIN2, PGBD2, EVA1C, DHRS11, MAGED4, NEK4, MSANTD3-TMEFF1, SLC3A1, RHOT1, WFS1, RAB6B, UBQLN2, TOR1A, PCDHGA5, ATP13A2, C2CD4C, MAMLD1, SLC16A3, MAPKAP1, DGKH,
ARHGDIA, FAM3A, ZFP62, GM2A, UFL1, ELP5, NANOS3, FRA10AC1, CBFA2T2, NQO1, NME9, WEE1, MYCT1, HS6ST2, CHIC1, F8, MAML2, BTN3A1, CPED1, SEC31A, PSMD10, DNAH6, LARP6, CCNL2, KIF20B,
YAF2, CYFIP2, RXRA, KLF3, MLC1, S100A1, PHACTR1, FYTTD1, TSC2, SLC16A4, SGSM3, KLHL9, RANBP10, SETDB2, TOB1, ATXN10, RDX, EPHA4, RCVRN, SRSF2, HTR2C, CDKL2, CUL9, ASPH, LRGUK,
RPS6KA5, ITPKB, HEATR5B, BTN2A2, SLC60A1, KCTD13, MSL3, CADPS, PTPRR, GLRB, PIGH, SIRT5, RAB24, KCNB1, SESN2, ULK3, DRC1, SNTG1, MATCAP1, TMIE, KIZ, RPRD1B, PTPN5, UBE2A, GPR17,
CPT1C, INPPL1, KCTD1, CCDC77, ANK3, HS6ST1, PPP3CA, WDR5B, KCNIP4, SHISA6, STKLD1, HOMER2, CIMIP2B, KRABD1, PACSIN1, MED21, JMY, CSAD, SPOCK1, CDK5R2, ZNF618, MEIS3, KCNT1, UBA6, ZNF839,
KCNJ13, UCK1, MTMR9, FBXL4, MMGT1, SPOCK2, APP, SARAF, KCNH2, DDX41, SLC22A15, SLC1A4, PKIB, LRRC49, CXXC1, ADCY8, RXFP3, NISCH, SLC39A14, SLC6A12, FOLH1, ARFGAP2, ABHD13, TSSK1B, YWHAE,
KL, GRIK5, HAAO, LRRC56, GABRA4, ZBTB33, GNAQ, ENTPD5, ZFP82, NDUFAF4, MTRF1, PPFIA2, SYT3, SCAMP5, BLTP2, UBE2E1, PRG2, PRMT9, TIPE3, GRIA3, HBS1L, MC4R, SYNPR, RNF103-CHMP3, CARNS1,
SDCCAG8, ARPP19, KCNJ4, RFC5, KCTD18, TMTC1, BMP8B, FLRT1, SLC35F3, SMOX, BCAN, MPP2, ARB2A, CYP46A1, BBS10, SLC4A10, MON2, COX7A2, ZBTB18, HDAC10, ABHD5, RPF1, ERBB3, GAPT, JAKMIP1,
SUCLG2, GNA14, TOR1B, ASMT, TIGD6, RHOBTB3, GABRA2, EML4, GPR85, MYO18A, SERPINI1, GARS1, OTUD6B, TMEM220, IDH2, TSC22D1, NXPE3, PCDH9, TAFA1, CLEC18A, PHF24, GALR2, TDRD5, PHF2, SOX14,
RMDN3, CALD1, PEX10, GSN, FARSB, ZNF346, TPRG1L, ZNF211, HECTD2, GABARAP, LDLR, ADM, CWF19L1, LRPPRC, RGL2, PRKCZ, ID3, CRHBP, GRSF1, DPP6, SPNS1, PCDH17, ID2, CD47, USP45,
CD164, KCNN2, ADORA1, GCLC, NFASC, DCTN6, ZFTRAF1, PHF6, METTL24, PPM1F, ARHGEF33, LMBRD1, DNAAF4, UBE2G1, EMC7, SGCE, PPIA, GPRIN1, DNAJA2, DNAJC5, RASGRP2, DYNLT3, FOXRED1, SPATA6L, KLF4,
TMED10, NELL1, MRPL50, IL13RA1, SP8, METTL18, FBXW11, C1QTNF9, UBP1, VEZT, JAZF1, BEGAIN, ETNPPL, PAPLN, SETD5, CRHR1, BUD13, ANKRD45, TTYH2, OAT, PRTFDC1, ZNF710, FGD6, OR7A5, TNK2,
MAP1S, CACNB4, CEP44, PSD2, RANBP2, PTPN7, ATOSB, CYP26B1, ARG2, DNAL1, STAU2, NDRG2, PEG3, CRELD1, TMEM108, HOXD1, AP3S2, SLC17A7, ENC1, ABLIM2, ACLY, FAM234B, ARL8A, PREX1, TBC1D2,
NARS1, MOGS, ETV4, KIF13B, DEAF1, NME7, BLTP1, ADGRA2, TPK1, CACNA1E, EFS, GJB6, ZNG1B, PHF14, NCKIPSD, PTGS1, CCDC88A, NEIL2, TCF7L2, GCA, KCNIP3, PCDHA4, ELP3, H2BC11, RNF20,
GDPD2, RSL1D1, RGS18, RSPO3, SH3D19, MRFAP1, RAD52, SPHKAP, POLR2M, FICD, NDEL1, LINGO1, HAP1, PSMC6, BICRAL, ALDH4A1, GSKIP, MRAP2, LEF1, AKR1B1, GRID1, DNM1L, ABCG2, MAP1LC3A, IMP4,
MYO16, PPME1, FLYWCH1, TAX1BP1, WDR36, TOX4, PLEKHA5, FOXP2, CANT1, DEF8, C1QTNF3, FAAP20, COQ6, RAP2A, CENPN, ZNF664, SMIM8, LDHD, MAD1L1, ERMARD, CMKLR2, NKX6-2, PDIA6, RBM24, ATIC,
STMN4, SRP9, HEATR5A, TAS2R1, RASGRP1, GTF2H1, PRAG1, MCF2L, DNAJC24, BAIAP3, AHCYL2, ADH7, BASP1, PARP3, THRA, PRPF40A, PHYHD1, PIP4P1, PLPPR2, PCYT1B, MYZAP, LAPTM4B, LZTS2, CHP2, SATB1,
DPP10, ZSCAN18, PRICKLE4, IFI16, TDRD7, TPD52, SKAP2, ITM2C, CNOT12, CDH12, SMC6, DAPK1, KCND3, BUB1B-PAK6, LAMP5, SLC1A3, NFKB1, VAMP7, CACNG4, OMA1, TMEM165, BRF2, ZC3H6, LRTM2, TSNAX,
CARM1, PPIL2, GEN1, MYBPC1, TMEM144, ZC3H12B, LPAR6, ACSF2, GSTM5, ICE1, STXBP6, VASP, ADORA2A, STUM, CLBA1, TMTC3, CHRNB2, RUFY2, RALYL, DOK6, PRKCD, KIAA0319L, AKAP7, KCNA1, ZNF41,
HS6ST3, ARMC6, USP39, CADM4, CACNB1, NUAK1, NPY5R, ZDBF2, FMNL2, BCAS1, DCP1A, NUDT3, NR2E1, SETD2, TOGARAM1, EPOR, SEMA7A, ACAP3, GTPBP8, GJB1, KCNAB2, TP53BP2, SRD5A1, CFC1, SLC13A3,
SYCP2, SHOC2, NKAPL, ACD, VPS8, NEMP1, ASAH2B, PIP5K1A, SLCO1C1, KNDC1, SYP, HSDL2, ZNF329, MPP7, TMPRSS4, DCLK2, PDE8A, MOSPD2, AFTPH, ZNF195, ARMC2, INTU, SGIP1, RBM4B, FUT8,
DHX29, CD55, CRHR2, SCNN1D, RGS14, MAT2B, RAB4A, SUMO2, MRPL10, DNAAF1, CHML, PLXNB3, SUN1, DNAAF5, MSTO1, RRAGD, PHYHIPL, ATOH8, ECEL1, RYR2, LHFPL5, RIC3, EPS8L2, ARHGEF28, MYLK,
SLITRK1, GTF3C3, CNTN1, PNPLA5, PLAAT3, C1QTNF8, ARL8B, ZNF322, SERINC1, CFAP52, PCMT1, ZNF34, OPCML, ASPHD2, RAB14, ACTR3B, UTP11, SNRPF, NOTO, MEF2A, ADAR, ALDH18A1, IPO9, GNG7, JADE1,
LPIN1, CKB, CALCR, PDE4C, HMGN4, AARSD1, EXT2, KCNC2, NPEPL1, BEST1, DDOST, NPY2R, KLK6, PELI3, PGBD5, PRPF40B, NEUROD6, ATP6V0A1, GON4L, UBE2W, ANKRD42, KCNK4, YWHAZ, AIFM3, PDE2A,
SNX32, CLIP4, OPRD1, PXDC1, ANO10, DCLK1, SLC30A8, LSR, PLEKHM3, TFE3, ZNF721, ATXN2L, PRKCB, ADCY2, CPE, RBBP6, TSPAN7, RGS19, FRMPD2, HSP90AB1, RASD1, CMTM8, RGS4, BRINP3, PDHB,
AIFM2, BLMH, LSM1, LRRN3, RAB2B, MTMR7, ZNF138, SLC25A29, IMPA1, HOXA10, TIMM9, ASB8, NECAB2, CHD6, SLC4A8, ATP2B4, RALB, EZH1, NIM1K, EPB41L1, IFRD1, MRTFB, AMZ2, SLC25A12, DNAJA1,
PHC3, PPP2R5D, GPT2, DRC10, GARNL3, NDNF, TAFA5, SLC7A8, SYT12, CCKBR, FAM171B, PRRG1, MAGEE2, NYAP1, ETV3L, EMX2, MLANA, LCNL1, NMRK1, ITGA3, ANGPT2, SLCO2B1, EHD3, ROM1, SLC2A3,
NEK6, KLHDC1, HMGN3, ELOVL7, NPTX1, CKMT1B, CES5A, SYNGAP1, PKP4, FAIM2, GRIA1, ATG13, FLII, C2CD5, PKN1, OPALIN, SNAP25, FDFT1, KCNN1, LMCD1, PRUNE1, OLA1, SLC37A3, CFAP91, MAP7,
SLAIN1, USP34, GTPBP10, EIF2AK1, SLC26A4, LONRF2, HARS1, GNPDA1, SIRPB1, FAM47E-STBD1, H3C7, FRAS1, PHACTR3, CPNE8, VPS37C, SPAG16, SEPTIN2, CBR1, LPAR1, CCT2, KCND2, RPH3A, ZNF708, TMEM185B, VXN,
HM13, KLHL35, SEPTIN3, RSKR, GPR61, PLD6, KDELR2, DDB1, SLC39A12, KDM2B, PARP9, KIF1A, FAM181A, TRAF1, MOG, OPN4, CAPN15, ZMIZ2, EXD2, LMO3, HHAT, RAB5A, ATAD3C, SF1, WDR49,
IDH3A, TRPM3, CREG2, FXYD6-FXYD2, CDC50A, UBE4B, HEBP1, PIGT, GPHN, LYPD1, MECR, C1QTNF5, SEC22B, MAGED4B, UNC5B, CYCS, CPEB4, SORD, NSG2, MLH1, PRDM10, NDUFAB1, IWS1, SLC14A1, PMS2,
COX10, PON2, STOX1, ZNF584, EEF1E1, RNF13, SYT1, SLC4A3, HERC3, USP21, PDE4DIP, STT3A, PHKA2, EXTL2, ANO3, TUSC2, PLS3, PAFAH1B1, GABRG1, OR2H2, CYB5D2, BCKDHB, TSPAN14, PHLPP1, SGK1,
PLCD3, PIP4K2A, PCP4, FDXR, AKAP13, MAPK9, LARS1, PARS2, NSD2, CCN3, COMMD1, ZDHHC8, WNT4, FAM20B, DMAC2L, RRM2B, HEATR3, PRCC, MXI1, HPCAL4, KLHL2, ADGRV1, CCDC3, SMN1, TNS3,
ECPAS, PPP1R18, CES4A, SLC7A10, FGF12, AKAIN1, AGTPBP1, R3HDM1, CALB1, SLC16A14, ADIPOR2, NCOA7, CACNA1A, ERCC6L2, RPS6KC1, SEC23A, BCLAF3, SLC6A8, NCKAP5, CNNM1, NFIB, ANKRD37, BRIX1, KLK11, GNPDA2,
PTGES3L-AARSD1, HADHA, DPF1, TRAFD1, SLCO4A1, SMOC1, STOML1, NRGN, PRMT6, ALPL, EOGT
